Phenotype: apoptosis: increased (acetic acid)
Species: Saccharomyces cerevisiae S288C
Database: Saccharomyces Genome Database phenotype annotations
Parent terms: is a apoptosis: increased

Genes whose perturbation gives this phenotype (6):
- SNF1 (AMP-activated serine/threonine-protein kinase catalytic subunit SNF1): null, classical genetics, increased acetic acid-induced apoptosis, following treatment for 200 min; independent of Snf1p catal PMID:31837801
- SIT4 (type 2A-related serine/threonine-protein phosphatase SIT4): null, classical genetics, increase in acetic acid-induced, mitochondrial-dependent regulated cell death (RCD), based on increa PMID:32318242
- HXK2 (hexokinase 2): null, classical genetics, acetic acid-induced apoptosis PMID:24089630
- NUC1 (ribonuclease): null, classical genetics, enhanced sensitivity to acetic acid-induced cell death in the presence of glucose, but not glycerol, PMID:37616576
- POR1 (porin POR1): null, classical genetics, decreased viability after incubation with acetic acid for 200 min, with features consistent with apo PMID:17822411; null, classical genetics, increase in acetic acid-induced apoptosis, with 10% survival (CFU) after 3 hr incubation compared to PMID:28357318
- ATP2 (F1F0 ATP synthase subunit beta): null, classical genetics, decreased viability after incubation with acetic acid for 200 min, with features consistent with apo PMID:17822411
